microRNA set: NSMAF
Species: Homo sapiens
Database: miEAA, NPInter mature

microRNAs (6):
hsa-miR-301b-3p, hsa-miR-323a-3p, hsa-miR-301a-3p, hsa-miR-25-3p, hsa-miR-19b-1-5p, hsa-miR-543
